# FESOTERODINE

Organism: Homo sapiens
Source: Harmonizome dataset DGIdb Drug Targets 2026
Set type: drug
Association: protein-drug associations by data aggregation and curation
Measurement: association by data aggregation

Genes (15):
- UGT1A6 (UDP glucuronosyltransferase family 1 member A6)
- UGT1A5 (UDP glucuronosyltransferase family 1 member A5)
- CES1 (carboxylesterase 1)
- UGT1A8 (UDP glucuronosyltransferase family 1 member A8)
- UGT1A3 (UDP glucuronosyltransferase family 1 member A3)
- UGT1A7 (UDP glucuronosyltransferase family 1 member A7)
- UGT1A10 (UDP glucuronosyltransferase family 1 member A10)
- UGT1A4 (UDP glucuronosyltransferase family 1 member A4)
- UGT1A9 (UDP glucuronosyltransferase family 1 member A9)
- UGT1A1 (UDP glucuronosyltransferase family 1 member A1)
- CHRM3 (cholinergic receptor muscarinic 3)
- CHRM1 (cholinergic receptor muscarinic 1)
- CHRM2 (cholinergic receptor muscarinic 2)
- CYP3A4 (cytochrome P450 family 3 subfamily A member 4)
- CYP2D6 (cytochrome P450 family 2 subfamily D member 6 (gene/pseudogene))

Link: https://dgidb.org/results?searchType=drug&searchTerms=FESOTERODINE
